# acetohydroxamic acid

Organism: Homo sapiens
Source: DSigDB
Evidence: PubChem bioassay activity

Targets (1):
- TDP1 (tyrosyl-DNA phosphodiesterase 1): Potency 1.6789 uM
